Organism: Homo sapiens
Source: GTRD 20.06 (part 1 of 2)
Method: at least one ChIP-seq meta-cluster of the factor in the promoter, -1000 to +100 bp from the transcription start site

Bound genes (5210):
CRKL, ARHGAP1, CFAP99, CDC14A, CHD9NB, AC006483.2, SPATA12, SLC35E1, MIX23, PELI2, PJVK, BIRC2, CCNL1, GPAA1, CYP51A1-AS1, ENSG00000271949, UCP2, ANKRD27, AIG1, NUDT10, PJA2, AL450992.1, SEC24B, HCST, EIF4E3,
ENSG00000277460, ENSG00000279276, ADCY7, SMARCA5, CCNK, UPP1, IRAG2, LRRC8D, HIPK3, ENSG00000229862, LY9, TRABD, PARL, RAD23A, TRG-AS1, LOC124905170, SNTB2, HSD17B6, RTF2, RASGRP3, CD164, WDR55, ENSG00000196605, TBC1D16, ENSG00000218048,
NADSYN1, ECI1, DERL1, NMT1, ENSG00000239445, ENSG00000171570, ODR4, ENSG00000248993, INSIG1, PBX3, HCFC1-AS1, NRN1, MALT1, ENSG00000263627, GSE1, DGLUCY, S100A2, TMEM259, RGCC, YWHAZ, CLN6, GOLIM4, TEX19, GCN1, MTTP,
NACC2, TRA2B, MIRLET7I, MIA2-AS1, ENSG00000268870, MIR1538, CACHD1, ENSG00000214900, MST1, NEMP2, XTBD1, WNT10B, LRP10, POMGNT2, QPCTL, AMMECR1L, CAMTA2, PRSS12, TFAP2E-AS1, SMOX, ENSG00000255872, INTS1, GOLPH3, LINC02709, TOM1L1,
GCA, DNAAF10, ARFGAP2, ITSN2, PXN, STAT4, ATP12A, NREP, STRADB, CARD19, SNHG26, IBA57-DT, SMIM19, TOB2, AC009961.1, ENSG00000270562, YBX2, RASSF1, ENSG00000275630, PTBP1, ATG16L2, TLE2, BBC3, SUV39H2, AIM2,
FGFBP2, THOC1, VGLL2, XPA, SLC44A3-AS1, PPP6R1, RILP, DAB1, LXN, MIR4513, DEGS2, ADNP, CLDN14-AS1, LINC00662, ZNF33B, TMEM184A, AC015911.2, KIAA1191, MIR3936HG, METTL2A, LRRC61, TRIB1, PITPNM2, TNFSF10, SH3RF2,
MTUS1, AKAP2, AC119396.1, AL359878.1, CTSA, HEBP2, NQO2-AS1, USP2, XIAP, PODNL1, UBE2C, THAP12, TMEM200A, HMGA1, UBXN11, AMER1, ENSG00000259827, CASP2, SNRPD2, TXNRD1, SACK1G, TCEA1, CYTOR, AC015802.5, ACADVL,
ENSG00000214301, KIF2A, ECE2, AC011491.3, NINJ2-AS1, CIP2A, AC108673.2, TESC, PSMB9, TMEM221, LINC01750, VIM, GZMH, PRKAR2A, GIMAP1, NCAPG2, TRIM8, FCRLB, TRPC4AP, PSEN2, RIN3, C11orf71, FLJ13224, ZBTB17, C2orf92,
FTCD, CD5, HMGA2, MIR5684, UNC45A, FAM107B, SLC22A4, ZNF775, UNC119, SMASR, IRS1, UPF3B, TUBG2, SH2B3, KCNQ4, LINC02090, ENSG00000249189, BX539320.1, CFAP58, ASPSCR1, RPS17, BORCS5, ENSG00000236591, GOT1, PPP4R1,
TRMT112, DUSP6, CSPP1, S100A4, ENSG00000233975, PRPSAP2, SEPTIN3, IL15, ENSG00000215154, FBXO31, SREBF1, AL645608.8, ZBTB35, SAR1A, SHROOM3, LRRC3-DT, LYPLAL1, PIP5KL1, ZFP69B, INAVA, ENSG00000226054, ACOT11, SLC35G1, FGGY, ENSG00000261727,
Vault-3, PPM1K, ZNF599, ZNF516, ENSG00000254536, FBXO10, AC090970.2, PLIN3, SND1, ENSG00000224769, ADPRM, LOC100422399, ENSG00000277496, KRTAP16-1, LMO7-AS1, GALNT10, ENSG00000256514, RN7SL346P, CXCR4, AC022201.2, CD63, STAT1, PRMT3, MAVS, ZPBP2,
ADAR, TTC39C, ARRDC2, AC092119.2, TRIM28, ADA2, ENSG00000244879, NFATC1, MIR4435-2HG, LMTK3, ENSG00000237797, SLC6A6, ERAP2, CSF2, DPP4, PALLD, EFEMP2, FOXJ3, ETFDH, RN7SL521P, ABHD6, SRSF2, ENSG00000236269, WASL-DT, FBXO24,
KSR1, TGFBR2, PSMG1, PGAP1, AC009630.2, AKNA, AKIRIN2, XBP1, SHMT2, ENSG00000223282, SHARPIN, FRAT2, TRAPPC3, EPB41L3, LRRC1, GDPGP1, ENSG00000226803, MYO18A, IL33R, EMILIN2, TYRO3, FRMD6-AS1, MIF4GD-DT, SLC4A7, CBARP,
ENSG00000226025, CLSTN3, SPIRE1, FUS, P4HA2, ITGB7, AC100810.3, LINC02541, ABHD8, NUCB2, NKX2-5, RBBP8, RCL1, CCDC74A, LINC00471, STMN1, RAP1GAP2, AC079336.1, ARAP1, JMJD1C, ENSG00000268510, ENSG00000258658, ADAMTS7P4, TNFRSF4, TRAV31,
BEST1, ENSG00000231793, NR2C2, RARA, IL17RE, LINC01348, ENSG00000255921, ZCWPW1, MLLT10, PLEKHN1, ANTXR2, BRPF3, RNVU1-2, JMJD7-PLA2G4B, MYRF, TMEM117, MAP7D1, SPAG4, PTPN1, ZCWPW2, ACBD7, ASF1B, LPCAT1, ATP2C1, CCDC122,
SLC6A20, NCOA4, IGF2BP3, ENSG00000223799, TMC6, ENSG00000273272, FRS2, LINC03052, TFEB, HMGN4, DIXDC1, H2AC6, VWA7, AC069213.1, COL27A1, PDE4A, LFNG, TCEA2, ANKRD20A5P, SGK1, CXCL2, TRBV13, PIF1, AC003991.1, ENSG00000260479,
EPOP, ZNF8-DT, ETV7, AP000911.1, RCBTB1, EIF1, MLEC, C4orf36, KHSRP, KLHL21, CD4, ENTR1, LOC105371062, ENSG00000272853, MTMR4, CDC42SE2, EFCAB5, DR1, ATF3, ARHGAP18, HEY2, ENSG00000283321, PITPNC1, CYREN, SLC4A4,
MAP1A, AC139493.2, IFT38, LTBP3, ENSG00000227110, TAOK1, SMAD4, USP9X, PRKCA, PLK3, AF129408.1, PGAP6, WDR4, FAM47E-STBD1, SMIM14-DT, MIR3613, MICA, ZNF746, AC093010.2, CSRP1-AS1, GIT1, CCR7, CDC37L1-DT, ABCB10, AC006504.7,
H4C16, ENSG00000217801, ENSG00000231467, FYRD1, TGM5, DYRK1A, NMNAT1, RNU6-230P, BDH1, C11orf86, ZNF674, MIR4530, LINC02611, CCDC82, TTC12-DT, AC106739.1, PSME2, BLTP3B, GATAD2A, MC1R, PHYKPL, TRADD, ABCG2, CLK3, LOC392787,
TMBIM6, LOC124904695, ENSG00000229766, RIPK3, SNORA37, PYURF, GALE, PRDX2, MAP2K3, SPTB, RNU4-38P, CHCHD10, MAK, CIB1, MUC1, FKBP15, EZR, TK2, IL1R1, C9orf72, USP35, SLC3A2, STX3, CACUL1, MAP2K2,
ABCC10, ENSG00000229582, LSM14B, RNU1-6P, PCOLCE-AS1, CDH4-AS2, DENND3-AS1, ZNF563, HIBADH, NCKAP1, NIPAL1, PAOX, PAM, TENM1, PKM, RNF168, ENSG00000278962, TTLL1, EIF3J-DT, HTT, NAA38, MAPRE2, TCF12, CNOT10, CHST11,
RASGRP1, UQCC1, TNFRSF18, SMARCB1, G3BP2, AC017076.1, AMDHD1, TMEM243, NONO, HMSD, TSPAN4, TUBA4A, UCN2, ENSG00000158169, HELZ2, XYLT1, GARNL3, TMSB4X, UXS1, FAN1, ZSCAN23, FLI1, MIA2, PPDPF, WHRN,
NET1, ENSG00000276116, MCM8-AS1, TRIB3, MPPE1, MTF2, CCP110, HAPSTR1, GRIFIN, ABCC11, BRCA2, MIR3180-4, SNORD25, PDE7B, ZNF101, NUP42, CLIC5, EVA1C, PARPBP, AP001972.2, SF3A3, CPT1A, ENSG00000231856, SMAD7, HAUS6,
ARID5B, PEBP4-AS1, ZBTB33, TAMALIN, LAMA3, HNRNPA1P49, C16orf54, CLP1, AC136475.7, ENSG00000272081, NRP1, KCNN1, ALS2CL, CHD2, TLE5, CYP1A1, SEC24A, EFCAB11, RASAL3, PYM1, CLIC3, RUBCNL, EFR3B, GRSF1, PRKAR1B-AS1,
PPP2R1A, ZNF3, KLF13, RAET1K, CBR3-AS1, HSH2D, PNMA8C, ENSG00000259054, NLRP3, AC012150.1, ENSG00000253549, MPP1, ADPRH, ERICH6-AS1, TBC1D10C, TP53TG1, TET2, LINC01366, AC127496.5, AC034102.6, HACE1, SOAT2, AC012508.2, MIR4521, MLXIP,
LINC01465, RPS16P6, S100A6, RETREG3, APBB1, SURF4, TYW1, LINC00454, LNCATV, CXCR6, LOC100128059, SMAD3, ACY1, GPR37, ZMIZ1, ENSG00000258989, DET1, IL23A, NECAB3, C17orf114, SP3, WDR41, AC011511.3, ENSG00000280194, GPC5,
RNU4-49P, ENSG00000186184, CORO1A, ITPR2, DPP3, OGFRL1, PRKD2, GPHN, IDI1, SLC37A4, CCT6P3, AC243960.1, APLP2, TTF2, DYRK2, HOPX, ARL6IP5, TRAK2, ZNF292, GCSAML, EGR1, AC004817.3, COG6, TNIP3, MFGE8,
TOR3A, PARD6A, FERMT3, COMTD1, KIF7, PTPRF, UBE2E3, RMC1, PPIL3, BID, HHEX, GOT1-DT, ACD, IGF2BP2, LAP3, UBXN1, MYBPHL, ANKRD11, CRACDL, CASP6, DDX59-AS1, STING1, DLX4, LINC01281, BTG3-AS1,
CCDC93, ARL5B, CCDC134, USP32, CAV1, TOP6BL, ADGRG1, UTS2B, OPA1, TNFSF15, LIMS1, ENSG00000226853, CARS2, TIRAP, PTGES2-DT, UBA2, HBP1, DNASE1, RNF145, DYDC2, RPS19, TOPBP1, RCOR1, VEZT, MIR1915,
HGH1, IL36G, NBEAL2, ENSG00000214646, CBL, NMT2, CFAP74, OVOL1, CASP7, EPDR1, SEPTIN2, SPNS3, MAP4K3-DT, CDC34, LINC00336, NOS1AP, FGF9, ENSG00000248503, LOXL1-AS1, VDR, FOXK2, CEP112, DGKA, KPNB1, BFSP2,
GNPAT, MXRA7, CORO1B, LOC101927702, H4C8, TMEM63B, SLC1A5, GALNT6, INO80D, KIFAP3, ANKRD13C, VIRMA, CRIP1, NEURL1B, PLD2, LINC01585, ATP8A1, CPVL, TBC1D1, ZBTB10, KIAA1671, WDR1, LCT-AS1, TLR5, IL11RA,
RELT, EBPL, C1orf174, FLJ38576, SPOCK3, CYTH1, CORIN, RAB4B, PNPLA1, SLF2, MIR378D2HG, ABHD1, ENSG00000258569, TSPAN32, SLAMF1, LINC02954, ZBTB25, DCLRE1C, ENSG00000175779, AC134043.2, ZMYM3, ATP13A3, CSGALNACT2-DT, NKD1, ARHGEF11,
RINL, ENSG00000231544, ENSG00000253067, IL21R, EVL, ENSG00000279791, TRAJ5, HOXD10, GDPD5, GIT2, LRRIQ3, SYNE3-AS1, POC1A, LINC01635, PCSK7, SIN3A, NAP1L1, PHF21A, AC138466.1, MYO7B, CARHSP1-DT, SLC25A24, SGMS2, DDIT4-AS1, TMEM91,
SEMA4C, ENSG00000257433, RAD9B, HPS3, ENSG00000255517, EFCC1, HSPBP1, LHPP, WDR5, AP001107.3, RNU6-1196P, EDRF1, SLC35E2B, ENSG00000260641, MIR5194, PPM1K-DT, ELMO1, PRXL2A, ATXN7, NPEPPSP1, MACROD1, MTCL2, SNORD46, ENSG00000203441, AGBL2,
AC013731.1, ENSG00000230530, IFRD1, ITGAM, GNAS, ADGRB2, ATG9A, IGF1, HK2, NEK8, SEC24B-AS1, MRPL51, INSR, PRKAG2, MRPL38, PDE7A, STAMBPL1, PLK2, ENSG00000279430, ABHD3, XPOTP1, LINC00539, PCMTD1, MKLN1, ACTR3C,
CCDC74B, AP5B1, RNPEPL1, PRPSAP1, TMEM123, RNU6-403P, ACSL4, SELENOH, LINC01775, UAP1L1, AC090115.1, PARP10, TRIOBP, ENSG00000223653, PCK2, RBPJ, AC005540.1, JPH1, AP006621.1, MIR6813, AC027682.6, MIR4734, LDLRAD4, TMEM256, SNORD27,
KCNA2, ENSG00000264057, AC022916.1, MAPK1, RASAL1, AC026803.2, ENSG00000215838, UBE4B, FPGT-TNNI3K, CITED4, ENSG00000279799, EPB41L4B, CR559946.2, CPEB4, PNO1, STK3, SLC26A4, AHCYL2, PSD2-AS1, PTH2, CCT3, MED14, TNFRSF10A, PLAUR, HUS1,
AC128709.1, TRIM36, GSTO1, ENSG00000239985, SNORD26, CIPC, CCDC186, AC079171.1, MTHFS, LOC101929536, AL732292.2, WNT10A, TOB1-AS1, AL355075.3, ENSG00000251131, DOCK10, ENSG00000197536, MCCC2, ZFX-AS1, DYNLT3, SH3BGRL3, SYNE1, CCND3, AGPAT3, CTDSPL2,
LOC124904048, DENND1B, RETREG1, WDR45, ENSG00000234174, PKMYT1, STYK1, TSPAN18, IKBKB-DT, ZDHHC23, ENSG00000176912, MAML3, CREM, ENSG00000278013, CCDC162P, DDB2, ENSG00000233730, PLD1, AC099541.1, IER3, LINC03100, LONRF3, PPCDC, TRAPPC12, RNVU1-1,
ENSG00000241990, FAM20A, RNA5SP168, GIMAP5, SNORD35B, MFSD2A, TIGD2, SARS2, ENSG00000277602, VAPA, ENSG00000224647, CACNA2D4, ARID2, CBX6, ZNF821, IDNK, TNKS2, OLFM2, ENSG00000277511, COX15, LINC00327, MIR152, LOC105371279, AL662844.3, ENSG00000283208,
AKT2, MPPED2, GEM, ENSG00000255508, ENSG00000231770, ENSG00000251015, ENSG00000231566, RGL2, ENSG00000264070, KCNQ1, AGPAT2, FEM1B, VLDLR, GPR161, NEDD9, ENSG00000232098, CLCN3, AC079447.1, APTX, LOC101927609, MTDH, PLEKHA8, OMA1, FAM47E, LUCAT1,
ARHGAP27P1-BPTFP1-KPNA2P3, OBSL1, TBXAS1, SLC9C2, UBTF, CYP26A1, VAV3-AS1, FRMD6, DEPP1, SHLD2, LINC02404, TBC1D4, ZP3, NCOR2, MAIP1, SIT1, RIMS3, OXSM, AL592071.1, ICAM3, ZFPM2, ERCC1, SLC43A3, OSBPL3, SMURF2,
TMEM70, EPPK1, AHSP, ANXA11, PPP1R14B, DCUN1D2, CKS2, FKBP10, RPS6KA5, CFAP263, SH3BP2, PTMA, GMFB, HSD11B1-AS1, C7orf57, DLEU2, CEP85L, PRDM11, KAZALD1-DT, IRF1, CNTLN, SLFN13, PTGS1, MIF4GD, AC008735.2,
TSACC, BCOR, ZNF592, N4BP2, DLG4, DFFB, UAP1, CFLAR, CCNYL1, PRDM10, CLIC4, TWF2, MTHFD2, PRDM1, EIF3H, VPS37C, ARHGAP32, MAP3K6, CYP2E1, CEP57L1, AC019254.1, GRB7, ASXL2, GZF1, DOCK5,
CRTAP, TXNDC2, PDLIM7, ENSG00000248996, FHIT, LENG8-AS1, AC034245.1, CD53, FMN1, POLN, ENSG00000255968, BCL2L11, HPGD, TRIM56, ZNF365, SLC9A7P1, PER1, DDX50, LSM2, HIBCH, TNIP1, VAV3, GNA15-DT, VARS1, ENSG00000260352,
LBHD1, CFL1P1, ENSG00000205414, MIDEAS-AS1, ENSG00000259953, CCR4, IGSF3, WDR24, TNNI2, SEZ6L2, SERGEF, SCNN1A, DNAJB6, LINC02985, MFHAS1, NQO1, ATP5F1D, MIR1260B, ENSG00000272734, ENSG00000267121, SPTBN5, SPOCK2, TP53I11, GPNMB, TCP1,
GNAZ, PLEKHH1, BCCIP, LUZP1, ENSG00000215878, ITGB8, ARHGAP30, SEPHS1, AL138963.4, PLEKHG4, CLUH, IL23R, PIGW, RHCE, SNAI1, ENSG00000232504, SNAPC2, BCL2, NEDD1, ENSG00000203804, PIH1D1, LINC03053, MRPL49, FCMR, MIR5588,
HPF1, AC008403.3, ZNF277, ENSG00000259788, CCDC88C-DT, ENSG00000227776, SH2D3C, FOXP1, THAP1, MRPL18, C11orf68, C3orf18, OSBP2, NEMP2-DT, SNX3, BTNL12P, EXOC6, NCAPD3, RN7SL36P, SLCO4A1, ABHD11, TNFRSF21, KLHL35, RGL4, ENSG00000267278,
AC145285.6, FGD5-AS1, YARS1, RHEX, CERS6, NEUROG3, TTC39B, PPP1R13B, ERCC6L2, IRF2BP2, MOGAT1, HOMER2, THAP8, CLCN2, QTGAL, CHST7, SELPLG, OTUD1, AC025031.4, ST6GALNAC4, ENSG00000214999, SRI, NR3C1, ENSG00000250299, NRG4,
NINJ1, PIK3CB, MEMO1, LINC02731, ITGAL, RPAP3, HEXIM2, PDXK, EEF1D, LRRC56, STK4, STK17B, ENSG00000272524, ZFAND4, MRPL34, LOC124900558, HIRIP3, TENT5C, ANXA5, FAM117B, EPS8L2, ENSG00000255236, PTGES3L, ZNF674-AS1, AL008635.1,
ENSG00000198106, CCDC6, ENSG00000260927, LOC105375903, TMEM50A, HMGCS1, TRIM2, AOPEP, DARS1-AS1, STXBP4, RIC8A, ZMYND8, ABHD10, CHRNE, AC135166.1, MAT2B, TMEM263-DT, PRF1, PLPP1, SGMS1, MYO5B, ENSG00000273724, PIK3AP1, DENND4A, ENSG00000275645,
HILPDA, ZNF407-AS1, LEPR, FAM151B-DT, FNDC3A, LINC01270, DGKZ, NDFIP2-AS1, TM2D3, CPNE5, RGS12, SNORD95, LSP1, FER1L4, AL445645.1, LYNX1, AC104123.1, LZTFL1, TRAJ7, DYNC2I1, GALT, EXOSC3, DENND2B, SGPP2, SESN3,
RAB5B, LINC02987, PHKA1, ZNF8-ERVK3-1, RAB5A, RABGGTA, TMEM138, BCAR3, KPNA1, COMT, PDGFA, DGKH, MAPKAPK3, CLN8, MIR4519, FAM110A, LEF1, SLC25A37, SPATA4, FBXO7, PPP3CA-DT, TAFA2, PHF1, MAML2, DHRS12,
YEATS2, LINC00528, PIWIL4, ENSG00000235910, IRF2, PFN2, UTP11, ADAM22, CHSY3, TRIM59-IFT80, ENSG00000260828, LINC03062, CSRNP1, AC106028.5, LINC01409, HOXA10, CFAP20, LOC105370777, IRF9, MICAL1, IKBKE, EIF2AK1, UBASH3A, NPHP3-AS1, BIN1,
SLC9A8, MT2A, PARP1, NXPE3, MYL6B, CSAD, ENSG00000197182, KDM2B, AC068205.2, HIP1, ANKZF1, PFKFB2, SEMA6D, TNFSF12, CFAP157, HGS, STYXL1, CHD7, MDP1, UBE2Q1, FBXL5, FOCAD-AS1, PALD1, C1QL3, PDE4D-AS1,
H2AC8, IL4I1, B4GALT6, METTL2B, MAN2B2, TMBIM1, RMRP, SYCE1L, CARMIL1, EFHC1, MYO15A, AC022182.1, SPINT2, CYTIP, SP140L, ITGA4, RPL7P60, CD47, TNFRSF1A, MIR130AHG, SAP30BP, RNFT1-DT, TMEM134, SARM1, OTULIN,
OGT, AP3B2, CIRBP, ENSG00000167807, DHRS4L2, ENSG00000266036, CD70, CASP8AP2, ENSG00000255254, MRPS12, PHC2, TNS3, BISPR, LRRC47, CD151, TJP2, SDCBP, ENSG00000111780, DTX1, BCAS4, CD44, AC114489.1, TXK, COA1, CRYL1,
CDC25C, ENSG00000235151, AL137060.3, C12orf60, CCNB1, SLC16A3, BTBD8, EXTL2, ENC1, LOC400622, CHD1, ABHD12, FBXO4, PFAS, RHOF, DCPH1, LNPEP, HNRNPA2B1, RN7SKP107, C18orf32, CAMK2D, SUOX, L3HYPDH, TRMT112P2, ZNF614,
ENSG00000231920, AP3M2, RNVU1-31, CLU, MDK, AK5, LOC124904039, PTPN4, GIMAP1-GIMAP5, DLG5, PANO1, CDKL1, MYO19, FRMD4B, ARB2A, GPR132, ATOSA, ENSG00000272269, CRK, PPP3R1, ST3GAL1, AL139246.5, IL1RAP, AMZ2P1, DRAP1,
MIR4757, IL18R1, ENSG00000260537, LOC388282, DNAH14, STAG3, ACVR2B-AS1, SECTM1, CFAP418-AS1, SAYSD1, TTC7A, AC090844.2, PLCXD2, IL1RN, NAGS, TGFBR1, P2RX1, ARL4A, ZFP62, HCG20, ENSG00000163602, CD248, OLFML2A, CAPRIN2, RN7SL525P,
ENSG00000261595, BARX1-DT, SPEG, RO60, JAK2, IKZF1, KLRG1, CYBC1, AL023806.1, VPS16, CHD9, MED7, TP53I13, IL16, ENSG00000254454, TSGA10, AMPD3, NELFA, ARHGAP26, PIM3, TTC39A, TEX264, NDUFV2-AS1, HOXA10-AS, ENSG00000278050,
KRT8, ENSG00000282897, MIDN, RSPH14, FAS, AC006581.1, IDH2, H4C1, CDCA7L, APOBR, AC083880.1, ENSG00000176659, TTC12, TNFRSF8, VPS36, CD81, FGFR4, PTER, PHLPP1, GNAI1, SLC38A4-AS1, GPC1, WWP2, CEP57, GEN1,
P2RX7, TSEN54, ENSG00000270136, PTTG1IP, AC092069.1, LINC01485, USP12, CYP1B1, CPNE7, MAPKBP1, CFAP58-DT, PALS2, ENSG00000261045, SLC17A3, ZHX2, ASB16-AS1, SEC14L2, LRRCC1, AL442128.2, PIK3CD, KIF1B, LINC03146, RPA1, PKN2, PLS3,
LRFN4, UGP2, IQGAP2, VPS45, CAMTA1, ENSG00000258446, PRIM1, DNAJB12, HLCS, MAP3K8, BTBD19, IL10RB, CYB561A3, RFX7, KRAS, RNF13, UNKL-AS1, GDAP1, PSMB8, ESR2, ENSG00000272192, WIZ, LOC102723834, ENSG00000237945, KPNB1-DT,
SLC25A23, ANXA2R-AS1, ENSG00000224187, TTC7B, CKLF, OTUD5, PLAC8, LIMS2, EEF1G, NPTX1, ADK, ACTA2, SIAH2, STK26, SHISA4, PSAT1, GNG10, LOC102723701, DNPEP-AS1, ZFP3, RPL28, LOC124900256, ENSG00000137843, AKAP17A, ENSG00000225850,
CMPK2, USP41P, ENSG00000242337, AC015912.3, SNX11, NUDT19, NCOA2, KAZALD1, PITPNM1, AC016526.4, DDX18, IFIH1, ZNF367, ELMO2, RANBP10, UTP25, IFNGR1, HAVCR2, AC007731.3, IZUMO4, ABI3, RNU6-797P, PRR5, ENSG00000260101, SYT11,
ENSG00000252139, IKZF4, PTGER1, IL15RA, AC127522.1, AC136475.3, ZBED3, ZMIZ1-AS1, KRIT1, ENSG00000279048, NPHP3-ACAD11, PLAT, E2F3, GCSAM, TTC6, ENSG00000233806, LOC105369147, TRAF3IP2, STX8, PPCS, ENSG00000265451, RILPL2, MAPK14, ENSG00000238018, CRY2,
CAT, PDXDC2P-NPIPB14P, RNU5F-1, AOAH, CCNO, LOC107985020, URGCP-MRPS24, NEBL, MVB12B, STAT5A, PKN1, LRRC71, ZNF672, SPR, SNORD13, MAPK6, PAQR4, LINC02288, VASP, DOHH, SH2D2A, AP1B1, JUND, SLC30A7, GADD45A,
S100A11, MTARC2, EIF5A2, CATSPERG, SYTL3, RBM4B, ENSG00000248092, N4BP2L1, ZC3H15, NEGR1, ETS1-AS1, GLRX2, ENSG00000253320, GALNT18, ANXA2R, DLGAP5, BPTF, LINC02777, NUP107, RASGEF1B, RCBTB2, MACO1, HNRNPA0, URGCP, EPN1,
IGSF9B, AC096920.1, MIR375, ENSG00000244036, STAT2, IRAK3, ZNF487, ZC3H12C, EHD2, PLA2G6, CFAP65-AS1, ENSG00000203706, AC123595.2, ENSG00000280326, RAC2, APC, ZNRF2, AC048341.2, ACVR1, ENSG00000235785, ZNF740, ZSWIM7, MAP3K4, ELOVL1, GAS5,
MEF2A, BROX, TMEM242, SETD9, NEAT1, FBLN7, AC009495.3, SPMIP4, SLC12A8, NAE1, ENSG00000273129, AC022113.1, AC016876.3, TNPO3, CEACAM21, ASAP1, POMK, ENSG00000232298, ITGB3BP, HINT1, ENSG00000254732, ZMYM2, TAF9B, FYN, STX10,
LRRC37A6P, EXOSC5, CPSF3, ARFGAP3, UBAP2, AC242426.2, AC097639.1, TOMM20L, ENSG00000249209, DLGAP3, RUVBL1-AS1, PNKD, ENSG00000239911, ARHGAP31-AS1, MIR1827, ZDHHC14, SUCLA2, TMEM161B-DT, SLC16A14, FAM86FP, C16orf95, AP003119.1, RNA5SP493, TGFBRAP1, NLRC3,
SEC22C, SLC9D1, TPM4, ABHD2, CAAP1, CDYL-AS1, RBM7, PLPP4, EXOSC1, ZNF860, STAC, ITK, LINC02863, EPHA2, ENSG00000245281, PDE2A, LIN54, CHCT1, STARD8, TSPOAP1-AS1, FAM131B-AS2, TNFRSF10A-DT, FANCA, H6PD, ENSG00000244627,
SENP3, TOP1MT, ENSG00000235042, AC145285.3, SKIL, PPP1CA, RICTOR, ARHGAP25, NSMCE1-DT, CPM, PRR3, ENSG00000279446, PTGES3, BRI3, TTC28-AS1, AC010487.3, SMAD6, ARHGAP27, STOX2, PLEKHM1, DPF1, COL7A1, NORAD, MROH1, DAZAP1,
RNU7-60P, ZNRD2, SERPINB8, BEND6, CNNM1, BANP, TUT1, SACM1L, ANGPTL4, ENSG00000268804, SLC22A23, FAM151B, TMEM170B, ORMDL3, ENSG00000225173, TMTC3, ALDH1A2, LAT2, ICAM1, AKT1, AC005229.4, KCNQ2, NCR3, DDIAS, FAM111A,
SCPEP1, LIFR-AS1, ATP8B2, CRELD1, ALPK2, ENSG00000280138, PGLS-DT, ENSG00000283138, ZBP1, ENSG00000259685, GABARAPL1, MED26, GHRLOS, EIF4B, ZFP2, CDK13, AARS2, GPR157, ENSG00000275038, EPN3, MIR4645, MICOS10, TYW5, SPRED2, FBXO15,
RNASEK, SYTL1, ENSG00000213904, HIPK1-AS1, CCDC121, TSPAN14, B3GALT4, GORAB-AS1, PCBP1-AS1, CHILL1, ATP2B4, PLEKHB1, AC099063.1, LRP11, TAGLN2, RAB22A, CDKN1B, C7orf25, PRELID3A, GJA3, NID2, HLA-DMA, ERMAP, AC079305.1, AL135818.1,
BANK1, PLEKHF1, SLAIN2, CHRNA5, JAK3, MYD88, PTCHD1, ENSG00000224616, IMPA2, FIS1, CEP152, EEF1A1P23, FHIP1A, RBFA, NOTCH1, AL139412.1, MRPS31P5, LOC100130612, SAILR, MND1, WAS, ENSG00000273654, HCG25, ENSG00000251209, TIMM21,
RNU2-37P, LINC02961, MIR5787, GMPR, OSM, MIR3142HG, EPC1, ENSG00000252410, UCHL5, ARHGAP45, MSX1, FKBP14, AC244197.2, DCAF17, STIM2, ENSG00000259053, FADS1, LINC02481, TG, RBM27-POU4F3, HILPDA-AS1, TNFSF4, PKD1, GGA1, JADE2,
PIWIL2, WDR5B, AP003419.3, GPR55, ZBTB7B, AC114956.1, SLC38A10, SMC6, DNM2, B4GALT2, ENSG00000133961, ATXN7L1, AC007950.2, TRAPPC10, SEMA7A, ITGB2, ACSL1, DNMT1, ADAP1, BCDIN3D-AS1, GRAMD1B, NFKBIZ, TMEM165, STK40, EFHB,
RUNX3, GGT1, PTGR3, B4GALT4, ICAM2, ENSG00000265794, SLC18B1, ZNF212, TMEM263, ENSG00000266824, CA2, BCKDK, ZNF181, STARD9, ENSG00000267598, CD22, PEX11B, AL158817.1, TRIM15, DHCR24, TMT1B, SELENOI, ATP9B, VAMP1, TUFT1,
ENSG00000226659, C14orf93, WDR70, ARVCF, OSBPL11, GNA13, RNASEK-C17orf49, NUP210, ZNF276, SH3BP1, AHNAK, RIOK3, NUP43, RPL12, PBK, RUNX2, COMMD1, KIAA0930, PURB, MIR4422HG, PVRIG, FAM178B, NUDT9, TTLL12, FAAP20,
C12orf76, C12orf75, FAM13A, METRNL, PHF12, CHD4, SIAH1, CLDN6, ST3GAL5, MCFD2, PRKACB, LPP-AS2, IL6R, HSPA2, TCF7, MAOA, ENSG00000275693, TSLP, EML3, ENSG00000249249, MOSPD3, GSDMA, F2RL3, NCKAP5L, ENSG00000145391,
DEDD2, ENSG00000279748, PLAU, AC011747.2, PPM1J, ENSG00000231310, NANS, FASTK, BSCL2, TMEM107, ADAM15, NANOS3, LINC01227, AC135782.3, ENSG00000235944, SLC44A1, ENSG00000255443, ENSG00000174840, SH3GL1, HS1BP3, FOXK1, SH3KBP1, RAPGEF6, KDSR-DT, S100PBP,
KCNQ5, PSMG2, ITM2C, CBFA2T3, SNHG5, CYTL1, ACOT7, GTPBP3, CYP27B1, MMS19, ORAI2, CSGALNACT2, METTL23, SRRM3, CARD8, KCNH8, TTLL10, ANKRD33BP1, ENSG00000124224, P4HA1, FBXO32, COX14, RND1, ENSG00000231840, ZNF593,
VLDLR-AS1, ADAT2, TTC24, ENSG00000254010, COPS5, TAF4B, EBAG9, PLEC, CFAP54, ANKRD13B, CENPM, ENSG00000273184, TBC1D22B, ENSG00000232065, ELL3, GYPC, ENSG00000252284, MPRIP, AC016831.1, EIF2AK2, ARHGAP20, MAFG, KIFC3, AC093512.1, NOM1,
ENSG00000233483, FAM111A-DT, SNORA44, MTSS1, NHSL2, ENSG00000259375, NAGA, CBLL1, LOC105371773, RGP1, PPP2R2A, SLC5A2, ANKRD44, ELFN2, C1RL, SH3TC1, PIK3CA, DALRD3, ZBED2, POU2F2, AP001363.2, LTB4R, TNFAIP8, ENSG00000176933, BCL2A1,
CBLN3, PRUNE2, Z95114.4, GSDMB, PHLDA2, VAMP4, DNAJC27-AS1, FKBP2, AC007686.3, NTRK3, ADGRF3, MICAL2, C3orf86P, ENSG00000151327, GPS2P2, ENSG00000228404, AL121985.1, KCNIP3, PPM1M, OGA, KIF19, GNPNAT1, PRKAR1B, STX11, SOCS7,
MIRLET7IHG, C2orf15, BCKDHA, NUDT15, RN7SL561P, ABL1, CYP2R1, MARVELD1, VGLL3, SNORA16A, WASL, HNRNPF, METTL8, CCND1, CCDC70, RAB7A, PAX5, MPC1, AC103724.3, TIPE3, ZNF697, ENSG00000231584, ENSG00000267334, BARX1, ZNF8,
CLUL1, FRAT1, SLC15A4, KRABD2, SLC50A1, ENSG00000202360, ABRAXAS2, DUSP11, AC116366.1, SDC4, MPZL2, FBXO9, CASP9, NPLOC4, SCO1, SORBS3, MYO9B, DSCAML1, LRP1, LACC1, LIMD1, ARL8B, CTLA4, PGAP2, SATB2,
LINC01550, CCNJL, SLC75A1, MAST4, IBTK, WAC, TNFRSF11A, MAPK6-DT, TDG, CITED2, TRBV27, BYSL, MGAT4A, ENSG00000234784, ENSG00000120709, ASH2L, FCHSD2, SLC25A25, CHAC1, LTA, SLC27A4, NQO1-DT, PPP3CA, PSD4, PDPR2P,
ACACA, DACT1, S1PR1, PTGES2, FSTL3, ENSG00000238164, ECHS1, PSMB10, ADAD2-AS1, GATA3-AS1, HHATL, C11orf21, SBDS, ENSG00000269945, MYO1G, ENSG00000225979, MGST3, GSR, CCNI2, GATAD2B, FAM81A, ID2, SATB1, ENSG00000271538, ARRDC3,
PPP1CB, AC005606.2, SSH3, ENSG00000279164, ZNF774, C15orf62, CCL22, FASTKD3, EML2-AS1, AL121820.2, ANKRD19P, TTC22, EIF4A1, CORO1C, LOC100288637, PDXDC1, ENSG00000223734, RASSF1-AS1, ENSG00000227873, CREB3L1, UMODL1, ENSG00000253395, CDC37, ZBED11, RNF31,
PPFIA3, TXNL4A, SLC9A1, ENSG00000258186, NAGLU, CXCR5, RNF187, SRP72P2, TMEM42, RASGRP2, GTF2F2, AGAP2, MGA, ENSG00000256377, ANKRD13D, ENSG00000270435, DKFZP434A062, ENSG00000272933, ZNF767P, LMCD1, BET1L, SORD, SSBP3, ANAPC11, XAF1,
ARPP21, ATF5, WDFY1, SRGN, MROCKI, ENSG00000249240, SPATA13, AC005696.1, EIF4A2, TBPL1, ENSG00000257489, PARAIL, PPID, ASNS, FAM131C, AFTPH, RASGEF1C, ENSG00000258082, NUDT2, SFI1, WDR6, WARS1, ZYX, TRAPPC11, CLDND1,
BCLAF1, EMC9, PDIA2, FAM111B, BICDL1, NDUFV2, RAD21, AL352984.1, ENSG00000254635, AKAP5, AC092117.1, ZBTB7A, LAYN, ZG16B, SLC25A12, MTA2, UHRF1, REPIN1, WDR93, LAPTM5, SVIP, BCL3, AC090559.2, HERC4, ENSG00000239569,
CRLS1, PRDM2, CPLX1, TCTA, PUM2, TP53TG5, ENSG00000182109, B4GALNT2, GSAP, LAMP3, RPL23AP79, C10orf95-AS1, ENSG00000231188, RBKS, ZNF581, ITGAX, RACK1, ZBTB12, TMEM87A, PPHLN1, TOP1, CEBPZ, FAABTP, ENSG00000254860, CEP170,
SBF2-AS1, STIM1, TNIP2, PEPD, FZD6, SERF2, RNU7-105P, MTFR1, IL18RAP, GTF2A1, ZFP36L1, LOC105374971, TRIM25, CASKIN2, AC008897.2, SCAI, PPP2CA, ENSG00000224467, AC007100.1, IST1, NAGK, AFF1, WFDC2, GNPTAB, P2RY11,
ENSG00000283332, NOL3, PDLIM4, GMEB2, TGFA, OTULIN-DT, CCR6, DGKG, SETD3, MIR583, MYO5C, PHLDA1-AS1, PLEKHM3, RNU6-993P, ENSG00000215067, CHIT1, AKAP9, BCL2L1, MGAT4B, PPP1R11, AC011455.1, CSNK1E, DCAF12, DDX24, NOL4L-AS1,
AXL, GHR, ZBTB20, HIP1R, KDELR3, LZIC, KLF11, TSC22D3, TOR4A, KLC2, CAVIN3, ZNF385C, GUSB, PFKL, ENSG00000267519, HIPK1, SETX, ENSG00000245694, RAB21, FNTA, TUT7, GNAQ, LMF1, MPLKIP, SLC25A22,
SMARCC1, ZNF362, SUGCT, LIMA1, TRAPPC14, CD109, COMMD3, CHN2, USF2, WDR11-DT, LINC02098, CSNK2B, MIR27A, MBD3, MIR5691, PELO, ENSG00000267140, SLC38A2, RFFL, ZNF704, GPR176-DT, RN7SL692P, TNFRSF10D, MALAT1, STIM1-AS1,
ADAMTS14, ID1, ALCAM, LTC4S, GAS2L1, CAB39L, AC105137.2, MSH3, ZBTB37, CBX3, PRKCQ-AS1, AC099343.2, CD79A, ENSG00000273249, ITGA2, LIF, TNC, CTDSP1, TPRN, ARAP2, SGK3, ZNF410, TUBB3, SMG1, LDHA,
KLHL27, PRMT1, AL359636.1, LIMK1, NOXO1, ENSG00000274922, STARD4, BTRC, TPP2, TRBJ2-1, PACSIN1, TTI2, TNRC6C, FZD5, BCDIN3D, RAD51D, TSC22D4, ACHE, CD101-AS1, ENSG00000275942, RAB27B, AL669970.2, APOLD1, NADK, RTCA,
ZNF644, ENSG00000259799, MYO1C, ATG10, EPHA1, CD37, PARVG, P2RY6, RAPGEF3, LOC105371734, ENSG00000213601, AC007513.1, NDUFC1, ENSG00000279161, GALNT3, LCK, FAM241A, LOC124900375, M6PR, IGF1R, TRIM9, PIK3R5-DT, ENSG00000260031, ANXA6, CD27-AS1,
SLC17A9, PRPF40B, CSE1L, PSMG3-AS1, ZNF786, UBE2R2, ROBO3, AC112219.2, FOXJ1, C12orf42, ENSG00000245261, MAP3K21, ENSG00000205534, TIPIN, RFC2, CBLL1-AS1, DENND5B, GPR68, CHST15, ZNF771, TM7SF3, TMEM63C, NLGN2, LINC02361, IL13

Factor: HIC1 (HIC ZBTB transcriptional repressor 1)
